mefloquine
Homo sapiens, DSigDB

Evidence: text mining of abstracts

Genes named with it (9):
- ATP8A2 (ATPase phospholipid transporting 8A2): PMID 21630025, 21536256, 22972801, 23885286, 20137835, 23134617
- CDT1 (chromatin licensing and DNA replication factor 1): PMID 23318648, 21554069, 24855124, 20657645, 21302473, 21302473
- CYREN (cell cycle regulator of NHEJ): PMID 23917368, 23733308, 20562463, 23182496, 23375959, 22277475
- GJA1 (gap junction protein alpha 1): PMID 21763755, 23827947, 23827947, 23827947, 21606109
- GJD2 (gap junction protein delta 2): PMID 21151372, 23241425, 21218452, 21218452, 22937225, 20831861
- LDHA (lactate dehydrogenase A): PMID 23819884, 20658275, 23134617, 20070627, 23510258, 24100489
- PANX1 (pannexin 1): PMID 21536256, 22972801, 23885286, 20200324, 23827947, 23827947
- POTEM (POTE ankyrin domain family member M): PMID 24508128, 22891714, 21756423, 24100489, 24979951, 20535521
- UBL4A (ubiquitin like 4A): PMID 21801400, 22940027, 22940027, 21092137, 22972117, 22972117
